Gene set: HEART DISEASE
Species: Homo sapiens
Database: Enrichr library Jensen DISEASES Curated 2025
Set type: genes associated with a disease
Resource: http://diseases.jensenlab.org/

Genes (156):
KCNJ8, SLC6A6, FNIP1, SNTA1, MYL3, LAMA4, ZFPM2, VCL, CITED2, TECRL, DSP, PSEN2, DMD, SCN3B, JUP, KCNE3, NUP155, HCN4, FKTN, RNF220, SHMT2, TTR, KCNJ5, TFAP2B, TNNI3K,
FLNC, KCNK3, AARS2, CORIN, CALM2, ALPK3, DES, EYA4, KCNJ2, SMAD9, KCNE2, CAP2, AKAP9, KCNA5, TBX5, GATAD1, LMNA, PKP2, RANGRF, RAF1, MYPN, MYZAP, CSRP3, PRKAG2, CDH2,
GATA4, ENG, MYL4, CACNA1C, BRAF, FHOD3, DSC2, ANK2, CAV1, TGFB3, RPL3L, PPCS, TNNC1, PSEN1, BAG3, NEXN, RRAGD, BMPR1B, MYH6, FKRP, MYLK2, TNNT2, ACTN2, SDHA, NKX2-5,
AGK, CALM1, OPA1, PRDM16, MYH7, TCAP, CACNB2, ANKRD1, EMD, MYO6, DNAJC19, GJA5, FLNA, JPH2, SLC25A4, ZFHX3, MYL2, VEZF1, TLL1, RRAGC, TTN, DSG2, KCNH2, SCN1B, TRPM4,
CALM3, KCNE1, ELN, CACNA2D1, BAG5, TNNI3, SCN2B, SCN5A, LMOD2, CTNNA3, ACVRL1, PPP1R13L, ACADVL, EIF2AK4, MYBPC3, GET3, MAP2K1, SLMAP, CAV3, MIB1, CRYAB, KLHL24, SGCD, CALR3, GTPBP3,
TPM1, RYR2, GATA6, ACTC1, MTO1, NPPA, CBLN2, MYOZ2, TMPO, BMPR2, TSFM, LDB3, NDUFB11, SCO2, KCNQ1, KCNE5, CASQ2, KRAS, FLII, PLN, TMEM43, DTNA, GRM7, KIF20A, MAP2K2,
KCND3, ABCC9, GPD1L, RBM20, SCN4B, TBX20
